FANCM Fanconi-like genomic instability disorder
Homo sapiens, GenCC gene-disease validity submissions

Identifier: MONDO:0100578

Genes (1):
- FANCM (FA complementation group M): definitive (autosomal recessive, ClinGen) PMID:19423727 PMID:19561169
